Organism: Homo sapiens
Source: MSigDB 2026.2.Hs, GO biological process

Members (58):
SLC18A2, GRIN1, DUOXA1, RHOA, ALOX5, PARK7, SOD1, MIR21, NDUFC2, ADGRB1, FYN, DUOXA2, TLR6, CFLAR, CYBA, PIKFYVE, DUOX2, MIR675, TP53I3, CA3, CCN6, MIR24-1, CD36, DUOX1, MIR181A2,
UCP1, SLC25A33, COXFA4L2, SNCA, INS, MIR590, PPARA, ABCD2, PRKN, ACOX1, INAVA, LCN2, ABCD1, NOX4, HIF1A, MPV17L, ARG2, SOD2, RAB27A, TRAP1, NCF1, ABCB7, PLCG2, MAOB, HVCN1,
ZNF205, SPHK2, SLC5A3, PAGE4, STAT3, FAS, ADCY10, TLR4

Gene set: GOBP_REACTIVE_OXYGEN_SPECIES_BIOSYNTHETIC_PROCESS
reactive oxygen species biosynthetic process
Exact source: GO:1903409
